Abnormality Of The Humerus
Homo sapiens, Harmonizome dataset DisGeNET Gene-Disease Associations

An abnormality of the humerus (i.e., upper arm bone). (Human Phenotype Ontology, HP_0003063)

Link: https://www.disgenet.org/browser/0/1/0/C4021742
Set type: disease
Association: gene-disease associations curated from genetic association studies
Measurement: genetic association by data aggregation from genome-wide association and other genetic association studies

Genes (10):
- EXT1 (exostosin glycosyltransferase 1)
- EXT2 (exostosin glycosyltransferase 2)
- FLNB (filamin B)
- MACROH2A1 (macroH2A.1 histone)
- PIEZO2 (piezo type mechanosensitive ion channel component 2)
- PITX1 (paired like homeodomain 1)
- SHOX (SHOX homeobox)
- TBX3 (T-box transcription factor 3)
- TBX5 (T-box transcription factor 5)
- TGFB1 (transforming growth factor beta 1)
